# cerebellar astrocytoma

Organism: Homo sapiens
Source: Harmonizome dataset DISEASES Text-mining Gene-Disease Association Evidence Scores
Set type: disease
Association: gene-disease associations from automated text-mining of biomedical literature
Measurement: association by text-mining

Genes (17):
SCRT1, BRAF, MARK3, NF1, IDH1, AGO2, GNAS, PCNA, NTS, SST, TFRC, GFAP, NPS, TAC1, FTH1, FTL, IDH2
